# histone H2AT120 kinase activity

Organism: Mus musculus
Source: Gene Ontology annotations
Aspect: molecular function
Evidence codes: IBA biological aspect of ancestor; IEA electronic annotation; ISO sequence orthology; ISS sequence or structural similarity

Catalysis of the reaction: histone H2A-threonine (position 120) + ATP = histone H2A-phosphothreonine (position 120) + ADP. This reaction is the addition of a phosphate group to the threonine residue at position 120 of histone H2A.

Genes annotated directly (1):
- Dcaf1 (DDB1 and CUL4 associated factor 1): enables, ISS; IBA; IEA; ISO

Identifier: GO:1990244
Synonyms: histone H2A-T120 kinase activity; histone H2AS120 kinase activity; histone kinase activity (H2A-T120 specific); histone threonine kinase activity (H2A-T120 specific)
Parent terms: is a protein serine/threonine kinase activity; is a histone H2A kinase activity
